GO term: cytoskeletal protein binding
Species: Bos taurus
Database: Gene Ontology annotations
Description: Binding to a protein component of a cytoskeleton (actin, microtubule, or intermediate filament cytoskeleton).
Identifier: GO:0008092
Parent terms: is a protein binding
Child terms with annotated genes: actin binding (288); tropomyosin binding (14); tubulin binding (286); myosin binding (43); vinculin binding (8); kinesin binding (26); troponin C binding (4); ankyrin binding (12); spectrin binding (16); filamin binding (8); troponin I binding (4); troponin T binding (2); titin binding (7); telethonin binding (3); dynactin binding (11); actinin binding (21); tau protein binding (8); FATZ binding (1); talin binding (1)
Aspect: molecular function
Further genes annotated only to more specific terms: 633
Evidence codes: IEA electronic annotation; ISS sequence or structural similarity

Genes annotated directly (1):
- NEBL (nebulette): enables, ISS; IEA

Genes annotated directly: enables, IEA (41):
ACTN1 ACTN2 ALDOB ANXA2 CACNA1D CALD1 CORO1A CTNNA1 DES DIAPH3 DLG5 EPB41 EPB41L1 EPB41L2 EPB41L3 EPB41L4A EPB41L4B EPB41L5 EZR FARP1 FRMD3 FRMD5 KIF3A KRT2 LSP1
MSN MYLIP MYO10 MYPN NF2 PACSIN1 PACSIN3 PLEC PTPN3 PTPN4 RDX SLC4A1 SLC8A1 SPEF1 TNNC1 TOR1A
